Organism: Candidozyma auris
Source: Gene Ontology annotations
Aspect: molecular function
Evidence codes: IEA electronic annotation

Genes annotated directly: enables, IEA (7):
B9J08_001071, B9J08_004744, CJI97_000302, CJI97_001162, CJI97_001535, CJI97_002423, CJI97_003111

GO term: 7S RNA binding
Binding to a 7S RNA, the RNA component of the signal recognition particle (SRP).
Identifier: GO:0008312
Parent terms: is a RNA binding
